PMC2920482__F1
Homo sapiens, Harmonizome dataset PFOCR Pathway Figure Associations 2023

Detection of WNV and activation of IFNA/B genes and ISG according to the 2-step model (Pathway Figure Optical Character Recognition, )

Study: PMC2920482
Link: https://pfocr.wikipathways.org/figures/PMC2920482__F1.html
Set type: pathway

Genes (8):
- IFNAR1 (interferon alpha and beta receptor subunit 1)
- IRF3 (interferon regulatory factor 3)
- IRF7 (interferon regulatory factor 7)
- TRAF3 (TNF receptor associated factor 3)
- STAT2 (signal transducer and activator of transcription 2)
- IRF9 (interferon regulatory factor 9)
- TYK2 (tyrosine kinase 2)
- IFNAR2 (interferon alpha and beta receptor subunit 2)
